Organism: Mus musculus
Source: Alliance of Genome Resources curated wild-type expression
Aspect: anatomical structure

Genes expressed here (1):
- Cdh1 (cadherin 1): (TS28, immunohistochemistry) PMID:33141892

Structure: inferior lacrimal canaliculus
Identifier: EMAPA:38311
Parent terms: is a lacrimal canaliculus
